# SPZ1 (spermatogenic leucine zipper 1)

Organism: Homo sapiens
Source: ChEA3 tissue library, ovary
Content: genes co-expressed with the factor in samples of this tissue

Co-expressed genes (300):
LGALS16, TOPAZ1, OTOL1, SLC15A5, WFDC9, DEFB115, TAS2R8, API5P2, LACRT, OR51T1, SPINT4, IGKV1OR2-118, OR4F4, OR2T33, OR4C10P, DEFB121, OR52E2, SPATA16, OR4X1, OR6C3, AWAT1, ELSPBP1, SPDYE22P, GLT6D1, OR2T6,
RP11-652G5.2, FABP9, PRAMEF4, VN2R1P, IL36B, KCNK18, UOX, OR52J3, GOLGA8F, PLCZ1, OR4C13, RP11-758G22.2, GSTA7P, IFNA7, UBTFL7, SUMO1P1, OR4M1, PRAMEF10, IFNA4, OR52W1, DEFB109B, OR52B2, OR2AK2, OR8A1, BPIFB6,
OR10A5, CH17-264B6.4, LALBA, RP13-157F18.2, OR1B1, OR51G1, RP11-404J24.1, OR4F21, SPANXN3, RIT2, ZC2HC1B, SATL1, OR56B2, GABRR3, OR2H1, OR52K1, CYLC1, OR4F17, ERVV-1, OR6C4, DEFB108A, OR1D2, RSPO2, OR13C3, DAZL,
FRMPD2B, RP11-119D9.4, OR51B6, OR56A5, OR52I2, OR2W1, SCN10A, KLRC2, CABS1, OR4K13, SAXO1, SEMG1, SI, TRGJP2, OR5K3, NBPF7P, BMX, TAS2R7, OR4K8P, OR56B1, TARDBPP2, IGKV1OR1-1, SPANXN4, OR6K6, EI24P2,
PPIAL4E, TNP1, IL22, TAS2R9, FAM106C, OR8B12, OR5BS1, RP11-481N16.1, NPIPB9, CPA6, CCDC196, DEFB118, OR10A2, OR52A5, OVCH1, BMS1P3, PPIAL4F, OVOS2P, OR4H12P, ADAM7, OR51K1P, OR51D1, NBPF6, TMPRSS11F, OR5H7P,
CTD-2132H18.5, OR4X2, ADAD1, OR4C5, CPO, OR56A3, PLSCR5, IFNA10, SSU72L3, KRTAP11-1, DNASE2B, TSBP1, OR4A47, OR10J1, OR10Z1, KIR3DL2, NF1P1, OR6K4P, KRTAP20-3, CDH12P2, DNAH12, UBTFL5, ACCSL, PGBP, OR4G2P,
ZNF705B, AMBN, PRAMEF33, RP11-754I20.3, IL9, TRIM43B, OR2L5, TRIM53CP, ENTHD1, SLCO6A1, PDE6C, GPR139, RP11-163O19.1, CFAP141, TRIM64C, RP11-137P24.5, SPDYE7P, REXO1L2P, OR4K11P, GPRC6A, NOX3, OR1L4, RHAG, DEFB108D, OR10J3,
AC104389.32, SULT1C3, NF1P2, OR6C75, ZP2, OR4F3, TG, RP11-1396O13.14, OR14C36, OR12D1, CABP5, CNTN6, CIMIP6, AC243790.1, OR2M2, ATP13A5, DPPA3P2, DDX4, SPATA31D3, SMG1P6, RP11-656G20.1, PTPN20CP, BTG4, OR2T2, RFX6,
KIR3DL1, DEFB104A, OR1E2, OR4K15, OR2T4, SPRR4, OR10J5, PRAMEF6, C18orf63, DEFB104B, CTD-3187F8.12, GSTA12P, ACSM4, ASIC5, OR10H4, OR4C2P, PDZK1P1, SDR16C6P, OR52D1, PSMA8, ABBA01000934.1, RP11-294C11.8, WFDC6, GPX5, TCP11X3P,
OR5H1, UGT2B28, TPTE2, OR2M4, C1orf94, HNRNPCL2, RGPD8, CHIA, CR1L, RP11-294C11.11, GSTA6P, PSG11, ZFHX4, SMG1P5, OR4N2, RP11-294C11.1, NLRP14, FABP12, OR4C9P, DEFB109A, DEFB106B, OR51A7, POTEB, SEMG2, OR4F7P,
MROH2B, DCT, AC125634.1, BPIFC, EDDM3A, OR2M3, GSTA3, CCDC63, MUC12, TRGJ1, TRGJ2, TCP11X1, RP11-163O19.10, MORC1, TPTE2P3, TRIM51JP, LRRC72, DEFB108B, KRTAP25-1, DGAT2L6, FRMD7, OR1L1, RP4-801G22.2, BMS1P2, RP11-652G5.1,
TAFA4, MYO1H, TRAV34, OR10J4, NEBL, PATE1, RP11-294C11.9, ZNF705CP, POTEB2, SMG1P1, TMCO5A, ANKRD31, OR52B4, OR10K1, OR6Y1, SPAM1, SLC9B1P4, TRIM75, NXPH1, PRAMEF31P, MUSK, GUCY2F, BMS1P10, FAM106A, SPO11
